MITF (melanocyte inducing transcription factor)
Homo sapiens, ChEA3 tissue library, hematopoietic

Content: genes co-expressed with the factor in samples of this tissue

Co-expressed genes (300):
GLUD1P9, XXBAC-BPGBPG34I8.1, TIMM9P1, SNRPCP11, RP11-432M8.19, RP11-136C24.1, OR2T35, CYP39A1, RP11-643G16.3, OR51B3P, GLYATL1P4, RP11-203L2.3, CTD-2265D6.2, ZNF329, SPPL2C, RNASE13, RP13-483F6.2, RPS21P1, PPM1H, CFHR4, AC129492.1, MTX1LP, RP11-403D15.1, KRT85, EI24P4,
RP1-153P14.3, RP11-507K13.6, MOB3B, HSPA12B, H4C10P, SLC38A6, CALB1, DAP3P1, FAM90A17, OR1M1, CTC-235G5.2, OR2L1P, RP11-27I1.4, SNRPGP4, PLA2G7, CSAG4, PNPT1P2, OPN4, CEP20, MROH2B, RP11-31H15.2, AC018641.7, ZNF250, BCLAF3, FYCO1,
DUXAP6, FCF1P1, ELSPBP1, C3P1, COX6CP13, RP11-263F14.3, GPR15LG, MTCO2P6, OR6V1, BOLA3P3, OR2J2, PRAMEF8, RFPL4AP1, OR52J2P, ELOA3BP, RP1-215K18.4, AC002069.6, RP11-462H3.2, GREP1, ADAM24P, OR51A2, RP11-21I4.2, ACER2, GAS2L1P1, NKX1-1,
RP11-155G15.3, RP11-536P16.8, RP11-536P16.4, RP1-154J13.3, OR2V2, NMNAT1P5, MEMO1P4, SPRR4, YR211F11.2, OSBPL9P4, OR4X1, OR8G5, OR51F5P, AC024082.3, FAM187B, OR2H4P, IGLVVI-25-1, RP11-54P19.1, GCNT1P4, RPL5P21, CH17-118O6.4, RP11-536C10.10, RAB5CP2, UBE2MP1, RP11-521C20.1,
GPR6, RPL12P21, OR2L3, NEUROD6, ASS1P7, FTH1P11, AKR1B10P1, OR10D1P, RP11-529A4.7, GAST, RP11-402P6.3, RP11-402P6.4, AC073264.6, KLHL38, CTC-320C6.1, CCT8L2, ECM1P2, ZNF859P, OR2L5, FOXN3P1, NOVA2, RP11-146E13.5, ZNF402P, AC004945.1, APCS,
HSPE1P28, AC004386.4, AC097463.1, BCL9P1, OR51F4P, SPMAP2, B3GNT4, RP4-789D17.4, HSD3BP5, NTSR2, RP11-598O8.1, COX6B1P6, CCDC190, ARHGAP19-SLIT1, HSPD1P5, CASP1P2, RP11-983G14.5, CYP27A1, SRD5A3P1, CPNE8, CFHR3, HAO2, MTND3P6, RP11-719N22.1, KRTAP13-5P,
EI24P3, GPRC6A, NAALADL2, RP11-80F22.8, MMP20, RP11-366M4.12, CTD-2526A2.5, PRSS54, RP11-1277H1.3, DEFB112, DGAT2L6, OR7E155P, RP11-1H8.6, DIO2, RP11-1379J22.7, RP11-566K19.11, ZNF285CP, CLRN2, ZNF733P, OR6B2, RP11-288C17.1, RP11-707E21.1, SYNGR4, FGFBP3, OR52B4,
IL22RA1, CCL24, TTC39DP, PPP1R26P4, CDC42BPA, RP11-341A11.3, RP11-444B24.2, RP11-250H24.7, RP11-24P24.1, POLR3G, RP11-167N24.3, VN1R79P, OR51T1, AK4P4, BORCS6, RP11-560G2.2, RCN1P1, RP11-432M8.14, OR11G2, UST, GADL1, RP4-808O4.2, BFSP2, SALL4P6, RNASEH1P2,
RP11-654F3.1, LYST, CGB3, CTB-50L17.2, RP5-1158E12.2, AC003989.3, ACP5, SNCB, VN1R96P, PRAMEF12, FGF20, NQO2, RBMXL3, RP11-690C23.4, DDX53, VN1R68P, RP11-959F10.4, MAN1A2P1, GLIPR1L2, RP11-448N3.1, BARHL1, SAP18P1, HNRNPRP1, RP11-493G17.4, RP11-273P3.1,
RP11-432M8.13, SRIP1, RP11-315D16.2, RP11-293B20.2, PPP1R2P1, RP11-216N14.7, CRIPTOP1, RP11-15H7.2, SNX18P1Y, DEFB118, MTND4P33, ARHGAP23P1, RPS3P2, RP11-74D3.2, MTND5P9, RPL23AP63, IFNNP, BNIP3P23, UGT2B10, OR5M14P, PGBD4P5, NPM1P14, DHRS7C, HMGB3P3, LA16C-60H5.7,
UGT1A2P, AC092718.1, KRTAP10-8, RP11-497J7.1, RP11-289A15.1, HS6ST1P1, RP11-693I21.1, OSBPL9P3, SLC35G6, TCP10L2, RP11-107P7.6, RP11-168P6.2, RPL26P35, MRPS33, PPM1AP1, NDUFAF1, FAM227B, OR4N2, CHST1, CACNG1, RP11-501M7.1, ALG1L14P, NMNAT1P4, PPP1R2P2, SMPD4P2,
SPDYE8, ASB9P1, RP11-49I11.2, PRSS56, OR4N4, AWAT1, OTOL1, P2RX2, LGALS3, RP11-304C16.2, RP11-136C24.3, SPDYE12, MTND5P35, OR7K1P, PDE9A, RP11-524L6.4, TBC1D21, ATOH1, MTND5P19, TREM2, OR13C4, SPDYE9, RP11-399D15.1, IGLV3-26, GALNT18
